PMC8933915-12935 2022 2542 MOESM9 ESM.xlsx-MET GS-TAC MET
Homo sapiens, Enrichr library Rummagene kinases

Study: PMC8933915
Set type: gene sets mined from supplementary tables of open-access papers
Resource: https://rummagene.com/

Genes (19):
SQSTM1, DDIT3, ASS1, GABARAPL1, TCP11L2, YPEL5, SLC43A1, HERPUD1, CREBRF, ABCC3, CALCOCO1, UBE2H, DDIT4, ZNF277, GABARAPL3, YPEL2, LCP1, KDM5B, CDKN1A
